NFATC2 (nuclear factor of activated T cells 2)
Homo sapiens, ChEA3, ARCHS4 co-expression library

Content: the 300 genes whose expression follows the factor's most closely across public RNA-seq samples

Co-expressed genes (300):
WIPF1, IKZF1, AKNA, ETS1, MBNL1, ITGAL, LCP2, RASAL3, DOCK8, GVINP1, TMC8, PTPRC, ARHGEF1, STK10, DOCK2, FYB1, CCDC88C, SEMA4D, IL2RB, ADCY7, CARD11, ARHGAP45, ZAP70, NLRC3, RAC2,
CYTH1, RASA3, ARHGAP30, FLI1, NLRC5, RASSF5, HCLS1, IL16, INPP5D, LCP1, CD37, SUN2, P2RY8, TCF7, PIK3CD, ITK, CD247, CD3E, TMC6, PSD4, BTN3A1, DOCK10, MLLT6, ACAP1, FAM78A,
CYLD, CD7, CARMIL2, FMNL1, PCED1B, STK4, HLA-E, RASGRP2, LAT, CSK, CD6, CD28, FNBP1, IL2RG, SASH3, TBC1D10C, CCDC88B, ARHGAP25, MYO1G, KLF2, B2M, TRANK1, CYTIP, JAK3, FCMR,
ELF1, CORO1A, CD53, DENND1C, ARHGDIB, TRAF3IP3, APBB1IP, ADGRE5, SLFN5, PIK3CG, TGFB1, AKAP13, KLF13, DEF6, MSN, JADE2, RCSD1, CD226, ARHGAP4, SPN, GPSM3, ITGA4, SIPA1, TESPA1, CCND3,
RNF166, HLA-A, ATP2A3, GRAP2, FGD3, LIMD2, PTPRCAP, GRK2, STAT5B, NCKAP1L, ATM, STAT6, MOB3A, PARVG, PTPN18, SH2D2A, ERAP2, KLHL6, EVL, SSH2, CCDC69, FYN, IL10RA, MAX, TNFRSF14,
PLCB2, GIMAP1, RIN3, PTPN6, RASGRP1, LY75, SP110, IL7R, LAPTM5, RBL2, GBP2, ZC3H12D, EVI2B, GIMAP4, SPATA13, CD5, PRKCH, GPRIN3, PBXIP1, IFI16, SMAP2, ARHGEF6, ERAP1, PPP1R16B, PTPRJ,
TXNIP, BIN2, EMB, BTN3A3, RIPOR2, DOCK11, UNC13D, SLA2, KDM2A, RGS10, RHOH, MAP4K1, HLA-B, FERMT3, PACS1, CARD8, PSTPIP1, PRF1, RAB37, LSP1, TAP1, RNF213, CD48, PTK2B, UBA7,
SEPTIN6, HACD4, WAS, ANKRD44, NOP53, GIMAP6, DENND2D, TAGAP, SLAMF6, ARHGAP15, GMIP, YWHAE, CDC42SE2, GRK6, ATXN7, SLC12A6, PLEKHA2, LNPEP, AOAH, GMFG, MAP4K2, LDLRAP1, IL26, TLN1, PAG1,
TRIM22, ARHGEF3, USP20, ABHD17A, BCL2, IRF1, ERN1, MFNG, ELK4, SP100, CD8A, TRAC, ICAM3, TIGIT, SP140, CIITA, IL4R, STAT5A, PARP8, GPR174, DAPP1, SYNE3, TBX21, TRBC2, NBEAL2,
PPP1R18, PRKCQ, TRIM38, GIMAP8, PPP6R1, SH3KBP1, KAT6A, FAM117A, FAM53B, APOL6, SELL, JAK1, ITSN2, MDFIC, SPOCK2, SH2D1A, CD96, PNRC1, NLRP1, LRRFIP1, LYST, UTRN, RASSF3, EEIG1, STK17B,
RBM38, IRF2, ARPC1B, DOK2, TRAF5, PREX1, CXCR4, SEPTIN1, CD84, GIMAP1-GIMAP5, CYTH4, S1PR4, CXCR3, ITGB2, CFLAR, KDM7A, ATP8B2, CASP8, TAP2, PFN2, TC2N, SLFN12L, FXYD5, GZMM, NFATC1,
PCGF5, TRIM14, CD4, SH3BP1, PTPN7, SELPLG, PSMB8, EML3, TNFAIP3, LEF1, CLEC2D, APOL3, P2RY10, GPR55, LYN, OSTF1, ROCK1, RESF1, NKG7, SORL1, RBFOX2, PTGS1, ITGB3, PRKD2, CHST11
